Organism: Homo sapiens
Source: Harmonizome dataset DisGeNET Gene-Disease Associations
Set type: disease
Association: gene-disease associations curated from genetic association studies
Measurement: genetic association by data aggregation from genome-wide association and other genetic association studies

Genes (19):
EPM2A, AFG3L2, PRNP, SERPINI1, NEU1, LMNB2, CHD2, TSC1, CERS1, GBA1, GOSR2, CLN6, NHLRC1, PRDM8, TBC1D24, KCNC1, ATN1, SACS, SCARB2

Gene list: Action Myoclonus-Renal Failure Syndrome
Link: https://www.disgenet.org/browser/0/1/0/C0751779
